ENCEPHALOPATHY, ACUTE, INFECTION-INDUCED (HERPES-SPECIFIC),  8
Rattus norvegicus, Rat Genome Database disease ontology annotations

Identifier: DOID:9009143
Synonyms: IIAE8
Parent terms: is a brain disease
Evidence codes: ISO sequence orthology

Genes annotated directly (1):
- Tbk1 (TANK-binding kinase 1): ISO from OMIM; ISO from ClinVar PMID:21447600
